Organism: Homo sapiens
Source: ChEA3, ENCODE ChIP-seq library
Content: genes bound by the factor in one ENCODE ChIP-seq experiment

Putative targets (572):
ABCF2, ABLIM2, ABT1, ACKR3, ACTB, ADAM28, ADAT2, AGBL5, AIM2, ALG10B, ANAPC2, ANG, ANGPTL6, AP3S2, APOM, AQR, ARB2BP, ARHGAP30, ARID5A, ARIH2, ARL5B, ASB2, ASXL1, ATAD2, ATF4,
ATP2C1, ATP6V1D, ATXN2, ATXN2L, ATXN7L2, AURKA, AURKAIP1, B3GNT2, BANF1, BATF, BCL2A1, BIRC3, BMS1, BMS1P4, BNIP1, BRCA1, BRF2, BTG1, BUD31, CALM2, CAMK2D, CAP1, CAPRIN1, CATSPERD, CCAR2,
CCDC107, CCDC59, CCDC77, CCL3, CCL3L1, CCL3L3, CCL4, CCNG2, CCNI, CCNL1, CCR1, CD38, CD55, CD68, CD79A, CDC73, CDK5RAP1, CENPU, CEP19, CGGBP1, CIITA, CLASP1, CLDN12, CLEC17A, CLEC2D,
CLK1, CLNS1A, CLPB, CNPY3, COPS2, COPS4, COPS7A, COTL1, COX16, COX7A2, COX7C, CPPED1, CRLF2, CRYZ, CSTF1, CTNNB1, CTSC, CUEDC1, CUL2, CWC25, CXCR3, CYP20A1, DAP3, DBI, DCAF10,
DCP1A, DDIT3, DDIT4, DDX20, DEGS1, DENND4B, DHX8, DNAAF10, DNAJC25, DNAJC25-GNG10, DPP9, DPY19L4, DRAM1, DRAP1, DRG2, DSTYK, DTWD1, DTX2, DTX4, DUS2, DUSP2, DUSP22, E2F2, EBI3, EFCAB7,
EHBP1L1, EHMT1, EIF1AD, EIF2B1, EIF2S1, EIF4A1, EIF4A2, EIF4ENIF1, EPC1, ERCC6L2-AS1, ERI1, ERP29, ESCO1, ESF1, EVL, EYA3, FAM133B, FAM234A, FBXO22, FCER2, FCMR, FDXACB1, FNTB, FRA10AC1, FUS,
GABARAP, GADD45B, GALK2, GARS1, GAS5, GATAD2B, GBA1, GCSAM, GFM2, GGA3, GOSR2, GPALPP1, GPR132, GPR55, GRK6, GSTCD, GTF2H3, GTPBP10, GTPBP4, GUSB, H2AC11, H2AC12, H2AC13, H2AC14, H2AC17,
H2AC20, H2AC6, H2AC7, H2AC8, H2AZ1, H2BC10, H2BC11, H2BC12, H2BC14, H2BC17, H2BC18, H2BC21, H2BC3, H2BC4, H2BC7, H2BC8, H2BC9, H3-3B, H3C10, H3C12, H3C2, H3C3, H3C4, H3C7, H3C8,
H4C11, H4C12, H4C14, H4C15, H4C2, H4C3, H4C4, H4C5, H4C8, H4C9, HCG11, HIF1AN, HNRNPA1L2, HNRNPA2B1, HNRNPD, HNRNPH1, HNRNPH3, HSP90AB1, IARS1, ICAM1, IER5, IGHMBP2, IL2RB, ILF3, IMPDH2,
INKA2, INO80B, INO80B-WBP1, INO80C, INTS12, INTS5, INTS6, IRF2, IRF9, ISG20, ISY1, ISY1-RAB43, ITGAL, ITGB3BP, ITGB7, IZUMO4, JPX, JUN, JUNB, KBTBD4, KCTD5, KDM3A, KDM4C, KDM5A, KNL1,
KRR1, KSR1, LCP1, LENG8, LILRB1, LINC00339, LIPT1, LNP1, LONP1, LPXN, LRR1, LRSAM1, LSM3, LSP1, LY9, LYSMD1, LZTFL1, MAP1LC3B2, MAP3K11, MAPK6, MATR3, MBD5, MCEE, MCOLN1, MDH1,
MDM4, MED22, MED23, MEPCE, METTL9, MIR3648-1, MIR4437, MIR4521, MIR4727, MIR4736, MIR663A, MIS18BP1, MITD1, MOB3A, MPHOSPH10, MRPL16, MRPL21, MRPL3, MRPL30, MRPL39, MRPL44, MRPL53, MRPS15, MRPS31, MRPS7,
MS4A1, MTERF4, MTF2, MTO1, MYCBP2, MYO1G, N4BP2L2, NADK, NAGPA, NAPSB, NAT10, NBN, NBR2, NCF1C, NCF2, NCOA7, NDUFA3, NDUFAF1, NDUFC2, NDUFC2-KCTD14, NDUFS3, NDUFS4, NDUFS7, NEAT1, NECAP2,
NEDD9, NEK8, NFKBIA, NFX1, NIBAN3, NIF3L1, NISCH, NME1, NME1-NME2, NMNAT1, NOP10, NOTCH2, NOTCH2NLA, NR3C1, NSA2, NSL1, NUF2, NUFIP1, NUFIP2, NUP107, OAS2, OGA, OGT, OVCA2, P2RY11,
P2RY8, PAFAH2, PARP2, PDAP1, PEX16, PEX3, PHIP, PICALM, PIGL, PIGO, PIGX, PJA2, PLEKHM3, PNO1, POLD4, POLDIP3, POLG, POLR2A, POLR2M, POLR3E, PPIL3, PRKRIP1, PRMT5, PSD4, PSMB4,
PSMC3IP, PTMA, PTPN22, PUM3, PYCR2, RAB11A, RAB3GAP1, RABGGTB, RAD52, RBM28, RBM39, RFX3, RGS1, RGS5, RMRP, RNASE4, RNF139, RNF168, RNF43, RNU11, RNU12, RNU4ATAC, RPF2, RPL12, RPL13,
RPL22L1, RPL23, RPL26, RPL26L1, RPL28, RPL34, RPL37, RPL38, RPL41, RPL5, RPL7, RPL7A, RPPH1, RPS19, RPS2, RPS20, RPS25, RPS26, RPS27, RPS3A, RPS7, RPS8, RTTN, RUNX1, RUNX3,
S100PBP, SACM1L, SAR1B, SCNM1, SCRIB, SEC62, SELENOT, SELPLG, SETD5, SF3A3, SHF, SIRT1, SLC25A51, SLC2A5, SLC30A6, SLC33A1, SLC39A13, SLC39A3, SLC3A2, SLC4A1AP, SLFN13, SMG5, SMG7, SMG7-AS1, SMG8,
SMG9, SNHG1, SNHG4, SNHG5, SNHG7, SNHG9, SNORA21, SNORA78, SNORD12C, SNORD25, SNORD26, SNORD27, SNORD55, SNORD74, SNRNP200, SNUPN, SP100, SPN, SPNS1, SRFBP1, SRP9, SRSF2, SSBP1, SSNA1, STAT1,
STAT3, STX16, STX16-NPEPL1, SUPT7L, SURF6, SYNCRIP, TACO1, TAF5, TATDN3, TBL1X, TDRD3, TEFM, TGS1, THG1L, THSD1P1, TIPARP, TLR1, TM2D1, TMEM116, TMEM156, TMEM277P, TMEM41A, TMEM68, TMEM79, TMEM9,
TMSB4X, TNFAIP3, TNFRSF17, TNFSF13B, TNFSF14, TOMM70, TOP3B, TOR1AIP1, TPT1, TRA2B, TRAPPC4, TRIP4, TRMT61B, TRPV3, TSC1, TSEN15, TSGA10, TSLIG3B, TTI2, TXNDC9, TXNIP, TYW1B, TYW3, U2SURP, UBALD2,
UBB, UBC, UGGT1, ULK4, UPF2, USP3, USPL1, UTP3, VPS25, VPS33A, VPS72, VTRNA1-1, WASH2P, WASH5P, WASH7P, WASHC2A, WASHC2C, WASHC2EP, WBP4, WDPCP, WDR24, WDR36, WDR74, WDR90, XPC,
XRCC5, YARS1, YIPF2, YJU2, YY1AP1, ZBTB11, ZBTB37, ZBTB4, ZBTB40, ZBTB45, ZBTB6, ZC3H10, ZCWPW1, ZFP36, ZMPSTE24, ZNF335, ZNF490, ZNF791, ZNFX1, ZNG1C, ZNG1E, ZSCAN12

Experiment (factor, cell type, genome): CEBPB GM12878 HG19
